Organism: Xenopus laevis
Source: Alliance of Genome Resources disease annotations
Evidence codes: IEA electronic annotation

Associated genes (2):
- dnmt1.L (DNA methyltransferase 1 L homeolog): implicated via orthology, IEA based on DNMT1 (Hsa)
- dnmt1.S (DNA methyltransferase 1 S homeolog): implicated via orthology, IEA based on DNMT1 (Hsa)

Disease: hereditary sensory neuropathy type 1E
A hereditary sensory and autonomic neuropathy type 1 characterized by adult onset of progressive peripheral sensory loss, progressive hearing impairment, and early-onset dementia that has material basis in heterozygous mutation in the DNMT1 gene on chromosome 19p13.
Identifier: DOID:0070158
Synonyms: dementia, deafness, and sensory neuropathy; DNMT1-related dementia, deafness, and sensory neuropathy; Hearing loss ankle anomalies and neurological regression-dementia; hereditary sensory and autonomic neuropathy type 1E; hereditary sensory and autonomic neuropathy type 1 with dementia and hearing loss; hereditary sensory and autonomic neuropathy, type IE
Parent terms: is a hereditary sensory and autonomic neuropathy type 1; is a dementia; is a syndrome; is a Congenital Limb Deformities; is a Deafness
